Organism: Drosophila melanogaster
Source: Alliance of Genome Resources disease annotations
Evidence codes: IEA electronic annotation

Associated genes (1):
- Sms (Spermine synthase): implicated, CEA (PBac{RB}Sms<e00382>) PMID:29097652 | implicated via orthology, IEA based on SMS (Hsa)

Disease: syndromic X-linked intellectual disability Snyder type
A syndromic X-linked intellectual disability characterized by mild to profound intellectual disability, facial asymmetry, marfanoid habitus, asthenic habitus, unsteady gait, thickened lower lip, nasal dysarthic speech, narrow or cleft palate, osteoporosis, kyphoscoliosis, long great toes, short stature, pectus carinatum, and myopia that has material basis in mutation in the SMS gene on chromosome Xp22.
Identifier: DOID:0060802
Synonyms: MRXSSR; SMS-related condition; SMS-related disorder; Snyder-Robinson mental retardation syndrome; Snyder-Robinson syndrome; spermine synthase deficiency
Parent terms: is a syndromic X-linked intellectual disability; is a X-linked recessive disease
